Transcription factor: FOXA2 (forkhead box A2)
Species: Homo sapiens
Database: ChEA3 tissue library, circulatory
Content: genes co-expressed with the factor in samples of this tissue

Co-expressed genes (300):
IGLJCOR18, AC010091.1, ANXA10, TEX36, SPATA31C2, TFPI2, MTCO3P41, HAS2, CST2P1, RP11-395E19.4, OXGR1, NF1P5, KRTAP4-7, RP11-411G2.1, IGKV1OR22-5, OR51AB1P, RP11-498M14.1, RFX8, KRT23, EN1, RP1-321E8.4, IL33, FAM167A, OR8X1P, SERTM2,
SUPT20HL1, RPL6P5, SPATA31A5, TBX3, PSMA6P3, PRG4, RP13-977E11.1, PPP1R2P4, FTH1P26, WT1, TECTB, TRBV29-1, KRT27, ZNF804A, UGT2B26P, GALNT12, TPBG, TRGV7, FGF2, RP11-157E21.3, BDKRB1, FLRT3, ASPH, SUPT20HL2, CD200,
RP11-8H2.1, FAM180A, ASB1, PTHLH, ADORA2BP1, CYP2S1, HGF, KHDC1P1, CCDC196, LIF, LHX8, SLC4A4, GPR150, TIMP3, RP3-435K13.1, MUC13, LCE1F, RP5-862K6.4, EHF, CLMP, CDCP1, AADAC, NXNP1, BAG2, TIMP1,
DEFB109B, KRTAP2-3, HOXC8, BAIAP2L2, GCNT1P5, DMBT1, RPS16P8, KPRP, GFPT2, XG, RP1, AC226119.4, TNFRSF8, IGFBP6, SOWAHC, TRGV8, RAB3A, PRR15L, CEACAMP8, RP4-655L22.4, MTCO2P16, B4GALT4, PLCH1, SFTA2, PF4,
CD44, KRT4, PAQR9, FOLR1, FGF5, ROS1, RP11-404P21.8, PTCD2P2, AC090283.3, CPB2, C1orf116, AC005682.6, SSX2IP, LGI3, MSLN, ITGB6, DUOXA1, CLEC11A, SFTPD, ATP13A4, SFTA3, AQP4, SFTPA2, SFTPA1, SFTPC,
SDR16C5, WIF1, SFTPB, NKX2-1, RP11-13A1.2, RP13-213K19.1, AGR3, CEACAM6, MYADM, SCEL, NCEH1, GPRIN2, NAPSA, AC012512.1, CYP4Z1, ABCC8, SLC34A2, NUS1, PID1, UAP1, PAICSP7, IGKV1OR2-108, ALOX15B, CAPN8, ARSDP1,
RBMY1KP, NDNF, CACNA2D2, C12orf75, AGR2, PGC, CLDN18, CH17-472G23.1, PLA2G4F, MYH8, TMEM125, RP11-697E23.1, FAM163B, NMNAT2, GSC, DDX43P3, MLPH, IFNNP, RAB31, KRABD1, OR51B4, IL11, NEBL, ALDH1A3, CYP2B7P,
PGRMC1, XXBAC-BPG541D20.6, CYP4Z2P, TRIM10, C4BPA, XXBAC-BCX360G3.2, XXBAC-BPG554J19.2, SLPI, OR5S1P, PDC, AC000111.4, EIF4EP4, CRYGFP, AL022344.2, LRRK2, PCSK9, VTA1P1, LOX, PSG3, RIPK2, RP11-116O11.2, SERTAD2, CALU, SRY, AC004231.7,
EPDR1, CXCL17, ITGB1, AC005307.3, GLYATL1, AL590763.16, SH3KBP1, RP11-118B18.3, DEFB123, OR7E121P, MEAK7, MACROH2A2, PIGR, TAF13, SLC9B1P4, STC1, BDNF, MEDAG, AC007325.2, ADGRV1, LTK, DUOX1, CHIA, CYP4A11, MS4A15,
SNX24, CYP4B1, RP11-301M17.1, SMIM3, DBX2, RDH10, BAGE5, IGLVI-38, APPL2, SPATA31D3, TTPAL, FCN3, SLC6A15, SPZ1, RP11-350E12.4, SH2D4A, STATH, KRT17P3, FCRLB, JKAMP, FGG, NKAIN3, KRT37, MTND4LP22, HORMAD2,
PIP4P2, SLC1A1, GGTLC1, NARS1P2, PSG7, MBTPS2, SLC25A15P5, SPRED1, ZP1, RP11-123G9.1, BCAS2P3, PTGES, AMY1C, CFTR, YAP1, SIPA1L1, CXCL1, MAP9, RP11-195C7.3, ANXA5, SLC20A1, GRAMD2B, BCL2L2, CTD-3088G3.4, GLYATL1P2,
PTPRJ, KRTAP4-12, KRTAP1-5, AFP, BFSP2, TUSC3, SPRED2, PNLIPRP3, GYS1, SALL1, MYL1, CCNB1IP1P3, RP11-311H10.7, AGTR2, OR2W3, RNASEH2CP1, DMRT2, CAPRIN2, TRIM61, IGHV3-76, SLC66A1LP, KCNK2, TGFBI, CORO2B, MGST1
